Relations of Homo sapiens RND1 in MSigDB transcription factor motif sets, through Pathway Commons

RND1 has its expression controlled by HNF4A; MYOD1; NR3C1; RELA; STAT3.